# ETV2 human tf ARCHS4 coexpression

Organism: Homo sapiens
Source: Enrichr library ARCHS4 TFs Coexp
Set type: genes whose expression correlates most with the named gene across public RNA-seq samples
Resource: http://amp.pharm.mssm.edu/archs4

Genes (299):
ZSWIM9 SPZ1 GGN TMEM31 PPP1R2B DCDC2C RP11-91K8.4 LRRC37A3 CTD-2008P7.6 AC005077.14 C21orf140 H1-7 AL353662.1 NPY2R CCDC54 SPATA31F2P GOLGA6L17P COX8C GOLGA8G UBQLNL RP11-566K19.5 ADAM6 TSSK1B FUNDC2P2 SPPL2C
AKAP1 CLK2P1 CTB-134H23.2 FAM153A AC133644.3 SPATA31C2 ZNF513 EVX1 TXNDC2 LRRC74A RP11-527L4.9 RNF148 CABS1 DRICH1 UBL4B GOLGA8T TSPAN16 C10orf62 LIAT1 GARIN5B RP11-360D2.1 AL121578.7 RP11-98J23.1 RP11-266L9.4 C2orf78
SPATA31A1 TBC1D28 RP11-402G3.5 SORBS3 OR7E156P CTAGE1 RP11-727F15.14 GOLGA6L7 RP11-848G14.5 CCDC196 PCSK4 RTP5 GIGYF2 SOX30 ACTRT2 TEX38 RP11-1379J22.7 GOLGA6D HCN4 ODF1 AC004987.9 PHF7 GOLGA6L10 AXDND1 RP5-860F19.8
RP11-244K5.6 FAM238B SEPTIN4 GOLGA6L5P ANKRD30BP3 HMGB4 CAPZA3 CIMAP1D SPACA4 GOLGA8F SPATA31A3 CBY2 TSKS KIF2B TNP2 MEX3B RP11-761B3.1 MARCHF10 UBE2U GARIN4 HSFY2 RGS22 RP11-404K5.2 SOFU1 PRM2
NPIPB4 GOLGA6L3P RP11-24M17.5 TBC1D3P2 KRT18P55 GOLGA6B TBC1D29P KRT18P17 ACSBG2 SPATA31E1 SPATA31D3 ACTL7A C16orf82 TCP11 RP11-613H2.1 GOLGA2P6 RP4-816N1.8 LRTM3 ALMS1 BOD1L2 AKNAD1 MROH2B EIF4BP8 CCDC136 CST13P
CFAP144P1 H1-9P TMCO5B ACKR5 GTF2IP20 SRRM5 RP11-104H15.12 TBATA BPIFA3 RAD21L1 SLC35G6 RP11-486O13.5 AKAP3 RP13-254B10.1 PRR30 SPATA31D1 TEKT5 SMCP AC130709.1 RGPD3 GARIN1B CTA-246H3.8 TRMT5 RP11-249L12.1 GOLGA6L4
PRSS37 ISG20L2 ACTL7B OR7E101P HSPA1L FAM90A1 GOLGA6C NPIPB6 OR11K1P AKAP4 POTED TSSK6 RP11-526D8.7 RP11-100G15.12 C20orf141 FBXO39 C11orf42 DUSP21 LMNTD2 ZDHHC19 DNAJC4 PRSS58 TEX44 SLFNL1 CCIN
HOMER2P2 SMKR1 FDX1P1 RNASEH1P2 MS4A14 GOLGA8K SPATA31A6 ZMYND15 CRISP2 ANKRD53 CPAP TMEM191A UBQLN3 CCDC187 C20orf173 TMCO5A OR2H1 LRRC37A6P RP11-632K20.6 RP11-798K23.3 FAM209A GARIN6 TTLL8 RNF151 AKR1E2
SPATC1 RP11-1109M24.13 VN1R32P SPATA3 FNDC8 NRG2 TBC1D26 GOLGA6L22 SPATA31A5 TSSK2 SLC6A10P RNASE11 RP11-1023L17.2 TPPP2 RP11-114H24.2 NSUN4 RP11-403F21.4 C10orf120 SPATA31D4 GTF2IP12 LELP1 AGAP13P RP11-823P9.3 STPG3 ANTXRL
SH3GL3 SPATA32 TBC1D3F TEX56P PRM3 OXCT2 CCDC185 PPP1R2C GOLGA6L6 EVX2 TMEM191C NT5C1B RP11-384K6.6 DNAJB8 ABCC6P2 FAAP20 GTSF1L LRRC37A11P ETNK2 RNF133 SPATA31D5P RP11-974F13.5 TMEM191B FAM187B GTF2IP13
MS4A6E HOMER2P1 RP11-578F21.4 GOLGA8O PRM1 TBC1D3P1 CYP11B1 TBC1D3G TEX55 LYLDT1 TRIM17 TTLL10 LRRC37A9P VN1R2 CCDC63 ELOA2 SPANXN2 C3orf22 RP11-12A20.6 IQCF4P GOLGA6L2 CCDC116 HSFY1P1 SPEM2 TNP1
SPEM1 GARIN1A TPD52L3 C16orf78 GARIN3 MROH5 FSCB SPATA12 RP11-483E23.2 CALR3 SPATA31C1 RP11-457D20.2 CCDC188 AP2A1 TMCO2 NPIPB7 U51561.1 CH507-42P11.2 MROH7 PGK2 FAM153B SPATA31F1 TRIM42 RP11-266L9.3
